Transcription factor: ZNF528 (zinc finger protein 528)
Species: Homo sapiens
Database: ChEA3 tissue library, brain
Content: genes co-expressed with the factor in samples of this tissue

Co-expressed genes (300):
FAM241A, ASTN2, FRK, RPAP2, ARHGAP15, KYNU, MIPOL1, TIGD1, XAF1, TMEM212, ZNF471, AL023806.1, CFLAR, FSIP2, ZNF292, ZSCAN30, HTN1, BLOC1S6, WDPCP, CLN5, ZC3H11D, KCNE4, SZT2, SULT1B1, TMEM182,
CCDC125, GADL1, ADAM32, VPS13B, CFAP69, SHISA9, ERVW-1, FAM228B, CHD9, TMEM45A, AKR1B15, FCRL5, CYSLTR1, LDHAL6CP, RP11-749H20.3, FBXO15, NEDD4, CAPS2, NOPCHAP1, SFT2D2, ATP9B, KPNA5, INTU, TRAPPC3L, ALPK1,
ANKRD36C, ABCA9, RDH16, EPPIN, KLRD1, TBC1D8B, ABCC9, MYLK3, RP11-536C10.3, PARP15, MORC4, MYORG, CCDC30, PUS7L, ODF2L, REXO1L1P, JMJD1C, ORC4, AP002962.1, ACOT11, SOD2, TCAF2, ANKRD20A19P, ANKRD36BP2, GALR1,
REL, C4BPB, POTEC, CCDC88A, ATP10B, NBEA, HTN3, RP11-153M7.3, ASB4, KIAA1328, SMG1, NTRK3, SPATA6L, EYS, CPLANE1, SNTG1, AC008072.1, ZNF638, ANKRD36, ADAMTSL3, ZMYM2, RASEF, TTN, REV3L, SLC22A25,
APOL4, PPP1R12A, RP1-76C18.1, B4GALNT2, NAV3, ASB3, IGFL4, FTO, EFHC1, SEPTIN7, N4BP2L2, CTD-2554C21.2, USP9Y, KLF12, SPTLC3, ATRX, CCDC144BP, CYB5R4, TRPS1, CCDC144A, DNAJC10, OGA, DMD, KMT2C, ACSM2A,
TPH2, CSMD1, SMG1P1, FMO5, BMS1P1, EFCAB6, RP11-484L7.2, SMG1P3, PPIP5K2, TCF4, PNISR, SLC14A2, ATM, ABCA6, KCNV1, UNC80, CFAP54, TFPI, NXNL2, CACNB2, VPS13C, TBC1D8, ADGRB3, PCDHA4, DPY19L2,
PLEKHA5, MPDZ, CSPG4P12, MAGI2, SLFN12L, SHPRH, RP11-146E23.2, TANC2, MACF1, ATR, FAM171B, FOXG1, CCDC122, OPHN1, ZNF37A, PCM1, MCF2L2, FRYL, ZNF519, ABO, TNIK, CREB5, ZNF736, C8orf34, DYNAP,
SHC4, MCTP2, BAZ2B, RP11-455G16.1, SETBP1, SRD5A1, MAB21L3, RABGAP1L, ANKRD20A3P, TPTEP1, CYP3A5, LINC02898, GBP4, TECRL, MIR9-1HG, RIMKLB, APOL6, NFAT5, BRD8, CSMD3, SCART1, AP000769.1, CNTNAP3B, BLTP1, NFIA,
GRIA2, MED23, PEAK1, PTPN4, HELB, RP11-386I23.1, HTRA4, SOX9, CEP170, RYR3, PRKCA, PATE4, KLF8, SNX13, MPPED2, OLA1P3, SLC2A5, UBN2, ANKRD20A5P, HLA-DQA1, ZNF37BP, OPRM1, KIR3DX1, PHIP, XRN1,
AK4P4, RALGAPA1, TMC2, ATXN3, HERC1, DST, HYDIN2, DNAH6, ARHGAP21, UGGT2, CCDC144CP, NPAP1, GRM7, COL24A1, AKT3, TBC1D32, ANKRD36B, CTCFL, GRIA3, CDC42BPA, DMTF1, TET2, RPS6KA5, TOGARAM2, AHI1,
DGKA, DPY19L2P1, LRRC7, SOX6, UBR5, CCDC169, DNAH7, ARID1B, WDFY3, APC, RNF180, KAT6B, SLC15A2, MYO9A, KCNQ3, GARNL3, ACSM2B, DELEC1, RP11-526A4.1, NBEAL1, CEP290, SLC30A2, DNM1P51, ROBO2, RIF1,
TAOK1, HSPD1P14, GABPB2, ZNF577, PCMTD1, TEX35, ZBTB20, TTC3, NEK1, HACE1, CROCCP3, KANSL1L, UBA6, DNTTIP2, ASPA, MAP2, RP11-453N18.1, PTPRG, HSD17B2, ATOSA, ZEB2, ABCA5, JAKMIP2, AMY2B, FER
